GO term: mitochondrial electron transport, succinate to ubiquinone
Species: Arabidopsis thaliana
Database: Gene Ontology annotations
Description: The transfer of electrons from succinate to ubiquinone that occurs during oxidative phosphorylation, mediated by the multisubunit enzyme known as complex II.
Identifier: GO:0006121
Synonyms: mitochondrial electron transport, succinate to coenzyme Q; oxidative phosphorylation, succinate to ubiquinone
Parent terms: is a aerobic electron transport chain; part of mitochondrial ATP synthesis coupled electron transport
Aspect: biological process
Evidence codes: IBA biological aspect of ancestor; IEA electronic annotation; ISS sequence or structural similarity; TAS traceable author statement

Genes annotated directly (9):
- SDHAF2 (succinate dehydrogenase assembly factor): involved in, IBA
- SDH1-2 (succinate dehydrogenase 1-2): acts upstream of or within, TAS PMID:12374303 | involved in, IBA
- SDH3-2 (succinate dehydrogenase 3-2): acts upstream of or within, TAS PMID:12374303 | involved in, IBA
- SDH2-3 (succinate dehydrogenase 2-3): acts upstream of or within, ISS PMID:11442063
- SDH4 (succinate dehydrogenase subunit 4): involved in, IEA
- SDH2-2 (succinate dehydrogenase 2-2): acts upstream of or within, ISS PMID:11442063
- SDH3-1 (succinate dehydrogenase 3-1): acts upstream of or within, TAS PMID:12374303 | involved in, IBA
- SDH1-1 (succinate dehydrogenase 1-1): acts upstream of or within, TAS PMID:12374303 | involved in, IBA
- SDH2-1 (succinate dehydrogenase 2-1): acts upstream of or within, ISS PMID:11442063
